# pituitary adenylate cyclase-activating polypeptide receptor binding

Organism: Mus musculus
Source: Gene Ontology annotations
Aspect: molecular function
Evidence codes: ISO sequence orthology

Binding to a pituitary adenylate cyclase-activating polypeptide receptor.

Genes annotated directly (1):
- Adcyap1 (adenylate cyclase activating polypeptide 1): enables, ISO

Identifier: GO:0031858
Synonyms: PACAP receptor binding; pituitary adenylate cyclase activating peptide receptor binding
Parent terms: is a neuropeptide receptor binding
